Organism: Homo sapiens
Source: miEAA, miRPathDB GO Cellular component mature

microRNAs (1):
- hsa-miR-524-5p

microRNA set: nuclear lamina
